Gene list: CCR3
Species: Homo sapiens
Database: Harmonizome dataset Pathway Commons Protein-Protein Interactions
Description: chemokine (C-C motif) receptor 3. The protein encoded by this gene is a receptor for C-C type chemokines. It belongs to family 1 of the G protein-coupled receptors. This receptor binds and responds to a variety of chemokines, including eotaxin (CCL11), eotaxin-3 (CCL26), MCP-3 (CCL7), MCP-4 (CCL13), and RANTES (CCL5). It is highly expressed in eosinophils and basophils, and is also detected in TH1 and TH2 cells, as well as in airway epithelial cells. This receptor may contribute to the accumulation and activation of eosinophils and other inflammatory cells in the allergic airway. It is also known to be an entry co-receptor for HIV-1. This gene and seven other chemokine receptor genes form a chemokine receptor gene cluster on the chromosomal region 3p21. Alternatively spliced transcript variants have been described. [provided by RefSeq, Sep 2009] (NCBI Entrez Gene Database, 1232)
Link: http://www.ncbi.nlm.nih.gov/gene/1232
Set type: interacting protein
Association: protein-protein associations from low-throughput or high-throughput protein-protein interaction data
Measurement: association by data aggregation

Genes (20):
CCL4, CCL8, CXCL11, CCL15, CCL11, FGR, CCL14, CCL28, CCL26, CCL24, GRK6, CXCL9, HCK, CCL5, CCL3L1, CXCL10, CCL2, CCL7, CCL13, CCL3
